Factor: sc (scute)
Species: Drosophila melanogaster
Database: GTRD 18.06
Method: at least one ChIP-seq meta-cluster of the factor in the promoter, -1000 to +100 bp from the transcription start site

Bound genes (761):
Arms, l(3)L1231, mir-4986, Scr, Abd-B, Srp54k, B4, CG32024, Tmtc1, CG6583, CG15423, AMPKalpha, CG15118, lncRNA:CR45975, CG15111, CG13204, CG42336, Atat, asRNA:CR43885, Gnpat, amon, Mnr, Pglym78, Dyrk2, btd,
CG6106, mRpL18, MESK2, CG8508, Fer1, ktub, Ccp84Ad, CG3505, tey, wun2, asRNA:CR45874, elB, AgmNAT, Acsl, asRNA:CR44137, ebd1, sp3, FBgn0261014, CG8343, CG2747, lbe, fax, CG6299, MYPT-75D, Dpit47,
InR, CG10151, CG17977, lncRNA:CR44209, E2f1, CG33769, asRNA:CR45281, Gbp3, CG9643, CAP, CG17816, asRNA:CR44169, Cpr, CG31223, CG15027, Fmr1, CG30371, oc, eIF2Bbeta, CG10333, otp, alpha-Man-Ia, mirr, Sap47, Inx2,
jim, pdm3, MBD-like, sty, Scamp, FBgn0038341, CG14968, lz, CG34015, Pgant7, SP1173, sff, Akap200, CG3430, lncRNA:CR46220, Hexo2, mira, Rubicon, Hsl, CG31886, snoRNA:Psi18S-1377a, CG1907, RpS23, CG3625, uzip,
vvl, Ipp, CG12104, CG10859, lncRNA:CR45607, CG9016, tup, CenG1A, RpS10b, lncRNA:CR44619, apt, ems, a6, RpS21, CG10581, Blimp-1, lncRNA:CR44933, Syn2, CG8673, CG45218, AkhR, Gmap, dikar, CanB, asRNA:CR45142,
asRNA:CR45612, dpr17, lncRNA:CR44760, TAF1C-like, Vsx2, mthl2, snoRNA:Psi28S-2626, CG12594, Oatp74D, CG44000, snoRNA:Psi18S-1377d, CG11257, lncRNA:CR31840, ReepB, Pde6, Proc-R, PXo, Liprin-gamma, CG10948, CG32102, CG11298, lncRNA:CR44339, Ugt305A1, Mettl3, wls,
ArgRS-m, NTPase, CG17839, cert, Npc2a, tou, CG3792, CG11050, E(spl)m3-HLH, CG4161, asRNA:CR45146, SmD3, Sec16, Wbp2, Bruce, Rs1, M1BP, lncRNA:CR46032, lncRNA:CR43951, lncRNA:CR43423, Snx17, Vha13, TP53INP, lncRNA:CR45588, ph-d,
CG30091, numb, Hsp67Ba, mab-21, Alg3, bib, lncRNA:CR44103, sut4, CycE, Sik2, CG3104, FBgn0004364, CG12895, phyl, unc, CG30060, so, spir, GstZ2, E(spl)mbeta-HLH, CG44836, Ccp84Aa, mthl5, sgg, ey,
CG13501, asRNA:CR43466, CG4619, CG15445, Syx13, asRNA:CR45518, fne, Orct2, awd, CG30338, RpS28b, RpL22, CG2269, l(3)neo38, CG31221, mRpL17, bma, odd, unc-13-4A, ATPsynE, CG34194, wun, IFT52, CG3652, Eip74EF,
FBgn0262511, Pi3K59F, lncRNA:CR43431, CG32483, lncRNA:CR45557, AGBE, kn, ph-p, CG3358, Ctl2, sca, E(spl)mgamma-HLH, Doa, E(spl)m6-BFM, lncRNA:CR44993, klg, CG13392, CG15356, ru, CG5003, CDase, GstE13, pnr, Hmgs, CG8300,
CG30411, Dll, CG15861, CG31140, CG12643, Octbeta2R, CG1513, lncRNA:CR43837, mfrn, NaPi-III, Tie, asRNA:CR43481, CG4741, sim, CG4617, lncRNA:CR46085, Tlk, Mondo, NKAIN, CG15362, rempA, pds5, CG7430, Dh31-R, mamo,
Kap3, fkh, lncRNA:CR45422, lncRNA:CR44472, CG13933, lncRNA:CR44034, chrb, CG10283, red, pum, otk2, lncRNA:CR43644, brat, FASN1, Sec63, stj, Pbp49, Rrp4, CG33791, Irbp, CG15525, Drat, Dhc93AB, lncRNA:CR44352, Tsp42Ek,
Lmpt, l(1)G0320, Nup58, SoxN, cac, oxt, lncRNA:CR32111, CG8093, CG1360, lncRNA:CR45196, lncRNA:CR44190, Wsck, ItgaPS5, robo2, Rcc1, FBgn0266441, mir-9378, Axn, p130CAS, snoRNA:lola-d, hth, c11.1, ckn, Got2, fuss,
Atf3, Setd3, dmrt99B, lncRNA:CR44727, CG4291, CG9705, Dscam2, eIF4H1, mRpS16, kdn, nuf, Six4, MED20, Mtmr6, CG13365, Mms19, Ugt35D1, mir-9a, O-fut2, lncRNA:CR45681, lap, asRNA:CR44368, Fili, CG1607, CG7990,
Dyro, CG11710, Fim, al, CG15533, asRNA:CR45621, CtBP, hiw, Nubp2, Hph, CG6891, CG2930, CG18170, SKIP, cpo, beat-Vb, jb, Su(dx), CIAPIN1, tj, Asx, klu, CG14036, eRF3, Tbh,
sni, CG3764, Atet, slgA, Hs3st-A, CG31650, fru, Adck5, erm, CG14478, beat-IIa, lectin-46Cb, Csp, CG43341, lncRNA:CR44444, Dip-B, tara, asRNA:CR44019, Top1, Taz, CG10347, Rcd4, Gbeta5, gcm, trol,
asRNA:CR44806, Ir51b, CG44001, Uch-L5, Gen, stwl, CG33170, ss, Mic26-27, snoRNA:Psi28S-3327a, PTP-ER, sofe, CG6984, CG30020, FBgn0037010, Aatf, Rm62, CG10631, asRNA:CR44512, COX7AL2, Mct1, CG8010, cmb, cnc, pyd,
Hecw, caup, CG42747, CG9896, Mhcl, pHCl-1, l(1)G0004, S6k, Irk1, eEF1beta, Mes2, lncRNA:CR45967, CG4984, IA-2, CG15312, lncRNA:CR44905, sigmar, igl, CG11362, dar1, CG31909, lilli, Tm1, CG6923, Ptp99A,
Polr1D, Eip93F, CG30345, Orct, nrv3, CG1902, ncd, snoRNA:Psi28S-3327b, Glo1, CG9164, RabX6, RhoGEF4, lig, snoRNA:MeU6-A47, CG33144, CG6044, B-H1, g, CG17712, CG13775, aralar1, Fie, CG14778, CG42516, snoRNA:Psi18S-1377c,
CG18262, CG13193, AlaRS, CG32547, Sec10, Frq1, alpha-Man-IIb, grnd, lncRNA:CR43126, Ogdh, CG9582, asRNA:CR44429, dnc, nht, CG2841, CG12236, mtgo, msi, sr, CG12290, rin, MKP-4, CG3149, Smyd3, Not1,
GAPcenA, lncRNA:CR44526, dac, RpS17, Ankrd49, CG5966, Alh, Ufl1, goe, CG5521, snoRNA:Psi18S-1377b, INPP5E, Ufd1, nvy, mir-9385, CG43066, Meics, Sply, snoRNA:Me28S-A2589a, lncRNA:CR42651, mnd, trn, PNPase, lncRNA:CR45910, sif,
Mppe, CG34325, gudu, lncRNA:CR45911, Sf3b6, CG9932, gce, faf, Nt5c, lin-28, CG5757, for, sls, Sox21b, CG9067, Serinc, CG32813, asRNA:CR44724, CG7992, SCAP, Ae2, en, Picot, LysRS, CG6333,
RpS4, lncRNA:CR44769, Pdss2, asRNA:CR43426, CG31141, FBgn0003328, chinmo, CG6282, ZnT35C, asRNA:CR46263, RhoGAP18B, lncRNA:CR43940, Vha68-1, Vsx1, Prps, repo, Rack1, plx, cerv, CG13671, side-IV, Hsp83, Vsp37A, tws, RagC-D,
CycB3, jar, Hacd1, CG9760, rdgA, CG4882, mir-1000, Srpk79D, GC, per, Galphas, PGRP-LA, Oda, CG14321, grn, Rab23, Galphao, CG43062, Wdr37, Tim17b2, snoRNA:lola-b, lncRNA:CR44851, Grip, akirin, coro,
Akt, pk, yin, HmgZ, ATPsyndelta, lncRNA:CR44531, CG10970, Ugalt, 5-HT2B, CG11085, Mob4, Dbct, Corin, FBgn0265434, RluA-1, Rint1, Sec13, Ptpmeg2, CG13532, CG43402, ap, dpr10, lncRNA:CR44470, CG5335, CG12926,
Cph, FBgn0261353, CG7208, ND-B18, CG1824, CG43371, CG1835, pst, mod, PAN3, mts, nudC, Mvl, CG30008, PolD2, MCPH1, Vps60, ATPsynCF6, FBgn0051713, Lim1, Arglu1, mars, CG4586, CG30491, Gr97a,
opa, Usp7, CG12836, CG31697, Cmpk, asRNA:CR45822, M7BP, Gprk2, lncRNA:CR33987, asRNA:CR44069, Lim3, asRNA:CR45134, Poxn, mtd, Nna1, CG34348, ca, dpr6, CG2126, spdo, CG17985, IP3K2, Dhit, FBgn0261381, CG31064,
CG34347, Pxn, Pepck2, mir-308, GCS2alpha, Eglp4, Mnn1, Regnase-1, rho, FucTA, Ndae1, CG6749, Gli, CR43158, insb, nec, spi, PolD1, FBgn0266452, ko, lncRNA:CR45659, snoRNA:lola-c, lncRNA:CR43988, CG6495, CG18766,
CG13312, CG13676, Xrcc2, skd, unpg, CysRS, CG9331, CG3556, CG3788, CG11882, spdi, Fpps, CG15628, CG14777, asRNA:CR45714, Lcp2, lncRNA:CR44842, CG34033, Trxr1, CG32407, Mccc1, CG1271, CG10098, FBgn0036660, Kr-h1,
tRNA:Pro-CGG-2-2, CG3770, Gmppa, Cog1, lncRNA:CR43822, e(r), CG14965, lncRNA:CR44737, asRNA:CR44866, lncRNA:CR34335, CG6329, l(3)04053, tio, Naa20A, Rgk2, CG5112, lncRNA:CR44499, Kank, wor, CG4496, Psi, FBgn0264816, Btk, Mccc2, atl,
CG33262, CG12818, VepD, Dop1R2, CG11353, CG11658, ATP7, Tnpo, tRNA:Arg-ACG-1-5, CG14053, lncRNA:CR44966
